L-valine:2-oxoglutarate transaminase activity
Drosophila melanogaster, Gene Ontology annotations

Catalysis of the reaction: L-valine + 2-oxoglutarate = 3-methyl-2-oxobutanoate + L-glutamate.

Identifier: GO:0052655
Synonyms: L-valine aminotransferase activity; L-valine-2-oxoglutarate transaminase activity
Parent terms: is a branched-chain-amino-acid:2-oxoglutarate transaminase activity
Aspect: molecular function
Evidence codes: IBA biological aspect of ancestor; IMP mutant phenotype

Genes annotated directly (1):
- Bcat (Branched chain amino acid transaminase): enables, IMP PMID:33889813; IBA
